INKA2 (Homo sapiens): relations recorded in curated interaction databases

INKA2 interacts with ACADM (BioGRID) [PMID 31081062]; APP (BioGRID) [PMID 21832049]; CDC42BPA (IntAct/BioGRID) [PMID 26186194, 28514442, 33961781]; CDC42BPB (IntAct/BioGRID) [PMID 26186194, 28514442, 33961781]; CEP128 (IntAct/BioGRID) [PMID 26186194, 28514442, 33961781]; CUL3 (BioGRID) [PMID 31081062]; DDX39A (BioGRID) [PMID 32393512]; DNASE1L2 (IntAct/BioGRID) [PMID 26186194, 28514442, 33961781]; EMD (BioGRID) [PMID 31081062]; FBXO7 (BioGRID) [PMID 27503909]; HNRNPL (BioGRID) [PMID 28611215]; HSPA1A (BioGRID) [PMID 31081062]; HSPA1B (BioGRID) [PMID 31081062]; HSPA4 (BioGRID) [PMID 31081062]; HSPA7 (BioGRID) [PMID 31081062]; HSPA8 (BioGRID) [PMID 31081062]; HSPH1 (BioGRID) [PMID 31081062]; LNX1 (BioGRID) [PMID 22087225]; MOV10 (BioGRID) [PMID 22658674]; MYO5A (BioGRID) [PMID 31081062]; NOSIP (BioGRID) [PMID 26186194]; NXF1 (BioGRID) [PMID 22658674]; PAK4 (BioGRID) [PMID 31081062]; POLL (BioGRID) [PMID 33961781]; PPIE (BioGRID) [PMID 33961781].
INKA2 interacts with TBX20 (BioGRID) [PMID 33961781]; YTHDC1 (BioGRID) [PMID 34048709]; YTHDF2 (BioGRID) [PMID 31081062].